ZNF844 (zinc finger protein 844)
Homo sapiens, ChEA3 tissue library, other lower GI

Content: genes co-expressed with the factor in samples of this tissue

Co-expressed genes (300):
ZNF26, USP8, ANKRD12, ZNF713, ZNF506, ZNF791, GABPB2, ARID4B, ZNF396, CCDC122, ZNF234, ZNF430, MPV17L, CD200, EXPH5, LRRC57, TMEM192, YIPF4, ZNF347, ZNF8, NEMF, EXOSC6, SLTM, ZNF383, RNF115,
ODF2L, MDM4, ZNF302, MTO1, PCBD2, ZBTB25, ZNF431, FAM221A, SLC35E3, ZNF268, TMEM161B, DNAL1, TAF1D, ZBTB8A, STAU2, ZNF426, RBM39, BDP1, ZNF793, MTA3, ZNF101, FBXL20, FAM227A, PPP1R9A, NPFFR1,
NEK5, KIR3DX1, AGO3, AK9, LRRC69, SENP7, PGBD4, TRAPPC2, STK33, ATXN3, GPATCH2, OTUD7B, PNPT1, ZNF471, RASEF, SMARCC1, RSKR, SHTN1, MTDH, SFXN2, ANKRD36B, ZNF382, MCF2L2, RPS6KA5, ZNF100,
HEBP2, KCNJ6, SAG, CSPP1, ZNF562, RGSL1, PRP4K, HELB, TRIM72, HSPA4L, CFAP221, MYLK3, HOOK3, ALG11, ZNF397, AFG2A, COX18, ZNF611, HINFP, ZBTB8B, MECOM, SGK3, CRYZL1, MINDY2, GOSR1,
DDX46, KIF6, KLRD1, CEP295, DMAC2L, CCDC191, NUBPL, RFC1, AC073065.3, GPALPP1, ZNF7, HNRNPA1P54, GSTO2, FBXO22, NOL9, RP11-307A17.2, ETFBKMT, TOGARAM2, CACNA1A, ZNF486, ZNF566, RNF168, RASGRP3, CCDC90B, ZNF264,
ZNF439, PRRG3, ZNF527, DRC8, LARP1B, GPR155, FBXL2, ATAD5, IFT88, RSBN1L, GIGYF2, FRA10AC1, SCAI, CHD7, SRSF12, CNR2, DRC9, RNPC3, RSPH3, CFAP251, NANOG, PRRC2C, RP11-111M22.2, CCDC30, NOM1,
CACNG8, ZBTB43, KIAA1958, ZNF665, ZNF440, PROSER2, ESYT3, IFT54, ANKRD45, PPIG, ZNF44, TSLIG3C, METTL8, TSGA10, SGO2, PLCB4, TAS2R4, PRRG4, LIN52, GLB1L3, RP11-566K19.12, SREK1, RPP14, GCNT2, DCDC2,
ZMYND8, ZNF891, KIAA0586, BOD1L1, DCDC1, ARID4A, MIGA1, FBXO48, C15orf40, TSPAN10, ZMAT1, AHI1, LYRM7, CEP76, ANKRD18B, RP4-701O16.5, MLANA, OPHN1, EFCAB11, ARL17B, GTF2IRD2, RP11-313J2.1, TBCCD1, TMEM156, SPICE1,
MAGI1, ZC3H13, YTHDC1, RP11-169L17.3, ZNF619, ZNF674, CEP135, CA5A, SLC4A8, BBOF1, MMS22L, ZCCHC8, C17orf75, ZFP14, PIGX, ZNF583, SCRG1, GSTCD, NBPF9, ESCO1, RSRC2, FCF1, GFOD2, PCDHB1, ASTN2,
ZNF595, MEMO1, GBP1P1, ZNF714, PTGR2, FBXW7, SCAF11, DNAH7, WDR31, CTD-2026D20.3, EDRF1, CENATAC, SNX22, SDCCAG8, MANSC1, PPM1K, RIPPLY3, ZNF605, TUBD1, POLN, SLC60A2, STPG1, NCALD, ZNF283, CADM1,
PPFIBP1, AKAP5, KCNJ5, CTCFL, ZNF321P, GPAA1P2, MTREX, BBS5, MDM2, RAD54L2, ZCCHC2, RHEX, PAAF1, ZNF677, PPIL6, ZFP82, METTL21A, CDC5L, LRRC74B, RPGR, ZNF554, SEC14L6, CCDC186, ZNF555, C3orf62,
ZNF814, PURA, ZNF200, ERCC4, EPC1, TRIM13, RAD51D, UTP15, UPF2, ZNF121, NAA15, SPEF2, TADA2A, PHIP, ZNF136, EPPIN, E2F3P2, VASH2, C8orf34, AP1S3, EFCAB12, PRPF38B, SPINK9, FAM9C, ZNF567
